hereditary angioedema
Caenorhabditis elegans, Alliance of Genome Resources disease annotations

An angioedema that is characterized by recurrent episodes of severe swelling of the skin and mucous membranes.

Identifier: DOID:14735
Synonyms: HAE; HANE; hereditary angioedemas; hereditary angioneurotic edema; hereditary angioneurotic edemas
Parent terms: is a autosomal dominant disease; is a angioedema
Child terms with annotated genes: hereditary angioedema 1 (4)
Evidence codes: IEA electronic annotation

Associated genes (7):
- fer-1 (C2 domain-containing protein;Sperm vesicle fusion protein fer-1): implicated via orthology, IEA based on MYOF (Hsa)
- hst-3.2 (Sulfotransferase domain-containing protein): implicated via orthology, IEA based on HS3ST6 (Hsa)
- srp-2 (Serpin domain-containing protein): marker via orthology, IEA based on SERPING1 (Hsa)
- srp-6 (Serpin domain-containing protein): marker via orthology, IEA based on SERPING1 (Hsa)
- srp-7 (Serpin domain-containing protein): marker via orthology, IEA based on SERPING1 (Hsa)
- srp-8 (Serpin domain-containing protein): marker via orthology, IEA based on SERPING1 (Hsa)
- T15B7.1 (Fibrinogen C-terminal domain-containing protein): implicated via orthology, IEA based on ANGPT1 (Hsa)
